Relations of Homo sapiens CCL3L1 in curated interaction databases, through Pathway Commons

CCL3L1 interacts with ACKR2 (HPRD) [PMID 10364178]; ADAMTS1 (BioGRID) [PMID 33961781]; AGRN (BioGRID) [PMID 33961781]; AMZ2 (BioGRID) [PMID 33961781]; ARSB (BioGRID) [PMID 33961781]; BTBD1 (BioGRID) [PMID 33961781]; CCR1 (BioGRID/HPRD) [PMID 11449371]; CCR3 (BioGRID/HPRD) [PMID 11449371]; CCR5 (BioGRID/HPRD) [PMID 11449371, 11734558]; CEBPE (IntAct) [PMID 33179750]; CEP76 (BioGRID) [PMID 33961781]; CMC1 (BioGRID) [PMID 33961781]; COL18A1 (BioGRID) [PMID 33961781]; CTSF (BioGRID) [PMID 33961781]; CTSV (BioGRID) [PMID 33961781]; DPP4 (HPRD) [PMID 10961862]; EBF1 (IntAct) [PMID 33179750]; EBF3 (IntAct) [PMID 33179750]; EMILIN2 (BioGRID) [PMID 33961781]; EOGT (BioGRID) [PMID 33961781]; H6PD (BioGRID) [PMID 33961781]; IDE (BioGRID) [PMID 33961781]; KLHL26 (BioGRID) [PMID 33961781]; LAMA5 (BioGRID) [PMID 33961781]; MDK (BioGRID) [PMID 33961781].
CCL3L1 interacts with METAP1 (BioGRID) [PMID 33961781]; MGST2 (IntAct/BioGRID) [PMID 32296183]; NR1H4 (IntAct) [PMID 33179750]; NR1I2 (IntAct) [PMID 33179750]; NR2F2 (IntAct) [PMID 33179750]; NTN1 (BioGRID) [PMID 33961781]; NUP35 (BioGRID) [PMID 33961781]; PCOLCE2 (BioGRID) [PMID 33961781]; PLAT (BioGRID) [PMID 33961781]; QSOX1 (BioGRID) [PMID 33961781]; RBPJ (IntAct) [PMID 33179750]; RFX2 (IntAct) [PMID 33179750]; RFX4 (IntAct) [PMID 33179750]; RXRG (IntAct) [PMID 33179750]; SEMA3C (BioGRID) [PMID 33961781]; SGTB (IntAct/BioGRID) [PMID 32296183]; SLC41A3 (IntAct/BioGRID) [PMID 32296183]; SULF2 (BioGRID) [PMID 33961781]; TBX20 (IntAct) [PMID 33179750]; TIMP3 (BioGRID) [PMID 33961781]; TLN1 (BioGRID) [PMID 33961781]; TLN2 (BioGRID) [PMID 33961781]; TMEM179B (IntAct/BioGRID) [PMID 32296183]; TUBB8 (BioGRID) [PMID 33961781]; USF1 (IntAct) [PMID 33179750].
CCL3L1 interacts with USF2 (IntAct) [PMID 33179750]; UTP4 (BioGRID) [PMID 33961781]; WNT5A (BioGRID) [PMID 33961781]; ZDHHC7 (IntAct) [PMID 33179750]; ZIC1 (IntAct) [PMID 33179750]; ZIC3 (IntAct) [PMID 33179750]; ZNF710 (IntAct) [PMID 33179750]; ZNG1A (BioGRID) [PMID 33961781].